Organism: Homo sapiens
Source: DSigDB
Evidence: text mining of abstracts

Genes named with it (7):
- AQP4 (aquaporin 4): PMID 22146847, 22307075, 22307075, 21054845, 21054845, 23082850
- CSF2 (colony stimulating factor 2): PMID 20045398, 23845003, 20593980, 22880890, 23560698, 23082850
- F3 (coagulation factor III, tissue factor): PMID 24102554, 20529334, 20028419, 20822861, 23546725, 22287867
- F9 (coagulation factor IX): PMID 23546725, 21609551, 21311321, 20605586, 25080826, 21118388
- GFAP (glial fibrillary acidic protein): PMID 21054845, 23769908, 24005799, 23082850, 22583796, 20713048
- MS2 (Multiple sclerosis, susceptibility to, 2): PMID 20496906, 20003998, 22221455, 22153836, 20624661
- SLC25A20 (solute carrier family 25 member 20): PMID 23306373, 24135818, 22279903, 23484411, 21845571, 21845571

Compound: KAOLIN
